Organism: Mus musculus
Source: Alliance of Genome Resources disease annotations
Evidence codes: IEA electronic annotation; TAS traceable author statement

Associated genes (1):
- Cacna1f (calcium channel, voltage-dependent, alpha 1F subunit): implicated, TAS (Cacna1f<tm1.1Sdie>) PMID:24163243; TAS (Cacna1f<nob9>) PMID:30445045; TAS (Cacna1f<tm1.1Sdie>) PMID:24466230; 3 more | implicated via orthology, IEA based on CACNA1F (Hsa)

Disease: congenital stationary night blindness 2A
A congenital stationary night blindness that has material basis in mutation in the CACNA1F gene on chromosome Xp11.23.
Identifier: DOID:0110871
Synonyms: congenital stationary night blindness 2A, X-linked; congenital stationary night blindness, type 2; congenital stationary night blindness type 2A; CSNB2; CSNB2A; CSNB, incomplete, X-linked
Parent terms: is a congenital stationary night blindness; is a X-linked recessive disease
